Disease: Bronchial Hyperreactivity
Species: Mus musculus
Database: Rat Genome Database disease ontology annotations
Description: Tendency of the smooth muscle of the tracheobronchial tree to contract more intensely in response to a given stimulus than it does in the response seen in normal individuals. This condition is present in virtually all symptomatic patients with asthma. The most prominent manifestation of this smooth muscle contraction is a decrease in airway caliber that can be readily measured in the pulmonary function laboratory.
Identifier: DOID:9000772
Synonyms: Bronchial Hyperreactivities
Parent terms: is a bronchial disease
Evidence codes: EXP inferred from experiment; IDA direct assay; IEP expression pattern; IMP mutant phenotype; ISO sequence orthology

Genes annotated directly (49):
- Nos3 (nitric oxide synthase 3, endothelial cell): IMP PMID:16714207
- Ngf (nerve growth factor): ISO from CTD PMID:22871964
- Sftpa1 (surfactant associated protein A1): IEP PMID:14748931
- Il15 (interleukin 15): ISO PMID:18394133
- Ptgs1 (prostaglandin-endoperoxide synthase 1): ISO from CTD PMID:17508966
- Il17a (interleukin 17A): IMP PMID:20413629; ISO PMID:12814161
- Selp (selectin, platelet): ISO PMID:12929084
- Tlr4 (toll-like receptor 4): IMP PMID:20007931
- Tacr1 (tachykinin receptor 1): IMP PMID:15272104; ISO PMID:18063836
- Gata3 (GATA binding protein 3): ISO PMID:20118299
- Esr1 (estrogen receptor 1 (alpha)): ISO PMID:16522460
- Dpp10 (dipeptidylpeptidase 10): ISO PMID:19951440
- Tac1 (tachykinin 1): ISO from CTD PMID:16777450
- Cxcl1 (C-X-C motif chemokine ligand 1): ISO from CTD PMID:12388339
- Ccr2 (C-C motif chemokine receptor 2): IMP PMID:10438957
- Ctla4 (cytotoxic T-lymphocyte-associated protein 4): ISO PMID:12114354
- Ccl2 (C-C motif chemokine ligand 2): ISO from CTD PMID:12388339
- Il13 (interleukin 13): IDA PMID:12669034; IMP PMID:15236177; ISO from CTD PMID:12654629 | susceptibility, ISO PMID:11588017
- Il10 (interleukin 10): ISO PMID:20406594
- Calca (calcitonin/calcitonin-related polypeptide, alpha): ISO from CTD PMID:15127121
- Nos2 (nitric oxide synthase 2, inducible): ISO PMID:11076311; ISO PMID:17607157; ISO PMID:20430162
- Cd14 (CD14 antigen): ISO PMID:17196641
- Ccl7 (C-C motif chemokine ligand 7): IEP PMID:18490489
- Ms4a2 (membrane-spanning 4-domains, subfamily A, member 2): susceptibility, ISO PMID:17430357
- Mmp9 (matrix metallopeptidase 9): ISO PMID:19940022
- Ccl12 (C-C motif chemokine ligand 12): EXP from CTD PMID:12388339
- Sftpd (surfactant associated protein D): IEP PMID:14748931; ISO PMID:12882759
- Sftpc (surfactant associated protein C): IEP PMID:14748931
- Il1rn (interleukin 1 receptor antagonist): ISO from CTD PMID:14754758; ISO PMID:14754758
- Il18 (interleukin 18): IMP PMID:11766995
- Il5 (interleukin 5): IMP PMID:9712797 | treatment, IMP PMID:10471622
- Il4ra (interleukin 4 receptor, alpha): IMP PMID:16890766
- Trpa1 (transient receptor potential cation channel, subfamily A, member 1): ISO from CTD PMID:19458046
- Adam33 (a disintegrin and metallopeptidase domain 33): ISO from GAD PMID:15118671; ISO from CTD PMID:17061022
- Il1b (interleukin 1 beta): IEP PMID:14754758
- Il21r (interleukin 21 receptor): IDA PMID:17920666
- Mif (macrophage migration inhibitory factor (glycosylation-inhibiting factor)): IMP PMID:17373669
- Sftpb (surfactant associated protein B): IEP PMID:14748931
- Cysltr1 (cysteinyl leukotriene receptor 1): IMP PMID:16238585
- Vip (vasoactive intestinal polypeptide): ISO from CTD PMID:15127121
- Scgb1a1 (secretoglobin, family 1A, member 1): IMP PMID:11597923
- Ccl11 (C-C motif chemokine ligand 11): IMP PMID:15236177
- Il1rl1 (interleukin 1 receptor-like 1): ISO from CTD PMID:32777237
- Cxcl3 (C-X-C motif chemokine ligand 3): ISO from CTD PMID:12388339
- Tnf (tumor necrosis factor): ISO PMID:17196641
- Il18rap (interleukin 18 receptor accessory protein): ISO PMID:18774397
- Itgb3 (integrin beta 3): ISO PMID:15817799
- Icam1 (intercellular adhesion molecule 1): ISO from CTD PMID:17014439
- Ifng (interferon gamma): ISO PMID:8690457

Shown not to apply (1):
- Hnmt (histamine N-methyltransferase): no association, ISO PMID:15693910
